Relations of Homo sapiens GIPR in MSigDB transcription factor motif sets, through Pathway Commons

GIPR has its expression controlled by DBP; FOXA1; MEIS1.